Gene list: KEGG_ASTHMA
Species: Homo sapiens
Database: MSigDB 2026.2.Hs, KEGG legacy pathways
Description: Asthma. Inhaled allergens encounter antigen presenting cells (APC) that line the airway. Upon recognition of the antigen and activation by APC, naive T cells differentiate into TH2 cells, a process that is promoted by interleukin 4 (IL-4). Activated TH2 cells stimulate B cells to produce IgE antibodies in response to IL-4 and IL-13. IgE binds the high affinity IgE receptor at the surface of mast cells, the proliferation and differentiation of which is promoted by IL-9.The crosslinking of mast-cell-bound IgE by allergens leads to the release of biologically active mediators (histamine, leukotrienes) by means of degranulation and, so, to the immediate symptoms of allergy. Activated mast cells and Th2 cells also induce the production of IL-5. IL-5 travels to the bone marrow and regulates the differentiation and egress of eosinophils from the bone marrow into the blood. Moreover activated mast cells and Th2 cells in the lung generate the cytokines interleukin IL-4, IL-13 and tumour necrosis factor (TNF)-alpha. These cytokines stimulate the generation of eotaxin by lung epithelial cells, fibroblasts and smooth muscle cells. Eotaxin then stimulates the selective recruitment of eosinophils from the airway microvessels into the lung tissue. The activation of eosinophils leads to release of toxic granules and oxygen free radicals that lead to tissue damage and promote the development of chronic inflammation.
Exact source: hsa05310

Members (30):
- HLA-DPB1 (major histocompatibility complex, class II, DP beta 1)
- EPX (eosinophil peroxidase)
- HLA-DPA1 (major histocompatibility complex, class II, DP alpha 1)
- IL3 (interleukin 3)
- PRG2 (proteoglycan 2, pro eosinophil major basic protein)
- HLA-DRB4 (major histocompatibility complex, class II, DR beta 4)
- IL4 (interleukin 4)
- HLA-DRB5 (major histocompatibility complex, class II, DR beta 5)
- CD40 (CD40 molecule)
- IL13 (interleukin 13)
- HLA-DMB (major histocompatibility complex, class II, DM beta)
- HLA-DRB1 (major histocompatibility complex, class II, DR beta 1)
- HLA-DRA (major histocompatibility complex, class II, DR alpha)
- FCER1G (Fc epsilon receptor Ig)
- FCER1A (Fc epsilon receptor Ia)
- HLA-DOB (major histocompatibility complex, class II, DO beta)
- IL5 (interleukin 5)
- RNASE3 (ribonuclease A family member 3)
- IL9 (interleukin 9)
- HLA-DOA (major histocompatibility complex, class II, DO alpha)
- MS4A2 (membrane spanning 4-domains A2)
- HLA-DQA2 (major histocompatibility complex, class II, DQ alpha 2)
- IL10 (interleukin 10)
- HLA-DMA (major histocompatibility complex, class II, DM alpha)
- TNF (tumor necrosis factor)
- CD40LG (CD40 ligand)
- HLA-DRB3 (major histocompatibility complex, class II, DR beta 3)
- HLA-DQA1 (major histocompatibility complex, class II, DQ alpha 1)
- CCL11 (C-C motif chemokine ligand 11)
- HLA-DQB1 (major histocompatibility complex, class II, DQ beta 1)
